mitochondrial metabolism disease
Homo sapiens, Alliance of Genome Resources disease annotations

An inherited metabolic disorder that involves mitochondrial metabolism dysfunction.

Identifier: DOID:700
Synonyms: Mitochondrial Disease; mitochondrial diseases; Mitochondrial Disorder; Mitochondrial Disorders; Mitochondrial Electron Transport Chain Deficiencies; Mitochondrial Respiratory Chain Deficiencies
Parent terms: is a inherited metabolic disorder
Child terms with annotated genes: Bjornstad syndrome (1); coenzyme Q10 deficiency disease (10); deafness-dystonia-optic neuronopathy syndrome (3); combined oxidative phosphorylation deficiency (61); multiple acyl-CoA dehydrogenase deficiency (4); mitochondrial complex I deficiency (44); mitochondrial complex II deficiency (5); ethylmalonic encephalopathy (1); hypomyelinating leukodystrophy 4 (1); hypotonia-cystinuria syndrome (1); mitochondrial DNA depletion syndrome (29); multiple mitochondrial dysfunctions syndrome (11); neurodevelopmental disorder with cardiomyopathy, spasticity, and brain abnormalities (1); neonatal severe encephalopathy with lactic acidosis and brain abnormalities (1); neurodevelopmental disorder with ataxia and brain abnormalities (1); mitochondrial Parkinson's disease (2); very long chain acyl-CoA dehydrogenase deficiency (2); developmental and epileptic encephalopathy 39 (1); mitochondrial pyruvate carrier deficiency (1); HMG-CoA synthase 2 deficiency (1); Wolfram syndrome 2 (1); mitochondrial complex III deficiency (12); mitochondrial complex V (ATP synthase) deficiency (11); sensory ataxic neuropathy, dysarthria, and ophthalmoparesis (1); optic atrophy 1 (2); GRACILE syndrome (1); sarcosinemia (1); Friedreich ataxia (3); pyruvate decarboxylase deficiency (9); pyruvate carboxylase deficiency disease (1); cytochrome-c oxidase deficiency disease (51); Leber hereditary optic neuropathy (17); Mitochondrial Cytopathy (61); Succinate-Coa Ligase Deficiency (1); Encephalopathy due to Defective Mitochondrial and Peroxisomal Fission (2); carbamoyl phosphate synthetase I deficiency disease (2)
Evidence codes: IAGP association of genotype and phenotype; IEA electronic annotation

Associated genes (46):
- ATP5F1B (ATP synthase F1 subunit beta): implicated, IAGP
- CBR4 (carbonyl reductase 4): implicated via orthology, IEA based on OAR1 (Sce)
- CPT2 (carnitine palmitoyltransferase 2): implicated, IAGP
- DARS2 (aspartyl-tRNA synthetase 2, mitochondrial): implicated, IAGP
- DGUOK (deoxyguanosine kinase): implicated, IAGP PMID:11687800
- GTPBP3 (GTP binding protein 3, mitochondrial): implicated via orthology, IEA based on gtpbp3 (Dre)
- HADHB (hydroxyacyl-CoA dehydrogenase trifunctional multienzyme complex subunit beta): implicated, IAGP PMID:8651282
- IARS2 (isoleucyl-tRNA synthetase 2, mitochondrial): implicated via orthology, IEA based on ISM1 (Sce)
- LARS2 (leucyl-tRNA synthetase 2, mitochondrial): implicated via orthology, IEA based on NAM2 (Sce)
- LETM1 (leucine zipper and EF-hand containing transmembrane protein 1): implicated via orthology, IEA based on MDM38 (Sce)
- LETM2 (leucine zipper and EF-hand containing transmembrane protein 2): implicated via orthology, IEA based on MDM38 (Sce)
- MARS2 (methionyl-tRNA synthetase 2, mitochondrial): implicated via orthology, IEA based on MetRS-m (Dme)
- MCCC2 (methylcrotonyl-CoA carboxylase subunit 2): implicated, IAGP PMID:11170888
- MPC1 (mitochondrial pyruvate carrier 1): implicated via orthology, IEA based on MPC1 (Sce)
- MPC1L (mitochondrial pyruvate carrier 1 like): implicated via orthology, IEA based on MPC1 (Sce)
- MPV17 (mitochondrial inner membrane protein MPV17): implicated via orthology, IEA based on SYM1 (Sce)
- MPV17L (MPV17 mitochondrial inner membrane protein like): implicated via orthology, IEA based on SYM1 (Sce)
- MPV17L2 (MPV17 mitochondrial inner membrane protein like 2): implicated via orthology, IEA based on SYM1 (Sce)
- MRPS12 (mitochondrial ribosomal protein S12): implicated via orthology, IEA based on tko (Dme)
- MT-ATP6 (mitochondrially encoded ATP synthase 6): implicated via orthology, IEA based on mt:ATPase6 (Dme)
- MT-CO1 (mitochondrially encoded cytochrome c oxidase I): implicated via orthology, IEA based on mt:CoI (Dme)
- MT-ND2 (mitochondrially encoded NADH dehydrogenase 2): implicated via orthology, IEA based on mt:ND2 (Dme)
- MT-TK (mitochondrially encoded tRNA lysine): implicated via orthology, IEA based on mt-Tk (Mmu)
- NDUFAF1 (NADH:ubiquinone oxidoreductase complex assembly factor 1): implicated via orthology, IEA based on NdufAF1 (Dme)
- NDUFS1 (NADH:ubiquinone oxidoreductase core subunit S1): implicated via orthology, IEA based on ND-75 (Dme), nuo-5 (Cel)
- NDUFS4 (NADH:ubiquinone oxidoreductase subunit S4): implicated via orthology, IEA based on lpd-5 (Cel)
- NDUFS8 (NADH:ubiquinone oxidoreductase core subunit S8): implicated via orthology, IEA based on ndus-8 (Cel)
- NDUFV1 (NADH:ubiquinone oxidoreductase core subunit V1): implicated via orthology, IEA based on nuo-1 (Cel)
- NDUFV2 (NADH:ubiquinone oxidoreductase core subunit V2): implicated via orthology, IEA based on nduv-2 (Cel)
- POLG (DNA polymerase gamma, catalytic subunit): implicated via orthology, IEA based on PolG1 (Dme), polg (Dre)
- SCO1 (synthesis of cytochrome C oxidase 1): implicated via orthology, IEA based on sco-1 (Cel)
- SCO2 (synthesis of cytochrome C oxidase 2): implicated via orthology, IEA based on sco-1 (Cel)
- SLC25A1 (solute carrier family 25 member 1): implicated via orthology, IEA based on sea (Dme)
- SLC25A3 (solute carrier family 25 member 3): implicated via orthology, IEA based on PIC2 (Sce) | implicated, IAGP
- SLC25A31 (solute carrier family 25 member 31): implicated via orthology, IEA based on ant-1.1 (Cel)
- SLC25A4 (solute carrier family 25 member 4): implicated via orthology, IEA based on ant-1.1 (Cel), sesB (Dme)
- SLC25A5 (solute carrier family 25 member 5): implicated via orthology, IEA based on ant-1.1 (Cel), sesB (Dme)
- SLC25A6 (solute carrier family 25 member 6): implicated via orthology, IEA based on ant-1.1 (Cel), sesB (Dme)
- TAMM41 (TAM41 mitochondrial translocator assembly and maintenance homolog): implicated via orthology, IEA based on TAM41 (Sce)
- TOMM70 (translocase of outer mitochondrial membrane 70): implicated via orthology, IEA based on Tom70 (Dme)
- UQCRFS1 (ubiquinol-cytochrome c reductase, Rieske iron-sulfur polypeptide 1): implicated via orthology, IEA based on Uqcrfs1 (Mmu)
- UQCRFS1P1 (ubiquinol-cytochrome c reductase, Rieske iron-sulfur polypeptide 1 pseudogene 1): implicated via orthology, IEA based on Uqcrfs1 (Mmu)
- VARS1 (valyl-tRNA synthetase 1): implicated via orthology, IEA based on VAS1 (Sce)
- VARS2 (valyl-tRNA synthetase 2, mitochondrial): implicated via orthology, IEA based on VAS1 (Sce)
- WARS2 (tryptophanyl tRNA synthetase 2, mitochondrial): implicated via orthology, IEA based on MSW1 (Sce)
- YME1L1 (YME1 like 1 ATPase): implicated via orthology, IEA based on YME1 (Sce)

Further genes annotated to more specific terms (260):
AARS2, ACAD9, ACADL, ACADVL, ADCK2, AGK, AGTR1, AIFM1, APOA4, AQP4, ATP5F1A, ATP5F1D, ATP5F1E, ATP5F1EP2, ATP5MC1, ATP5MC2, ATP5MC3, ATP5MK, ATP5PO, ATP7A, ATPAF2, BCS1L, BOLA3, C1QBP, C2orf69,
CAD, CAMKMT, CARS2, CEP89, CHCHD10, CHCHD2, CHCHD2P9, CHCHD4, CIAO1, CISD2, COA3, COA5, COA6, COA8, COL15A1, COL18A1, COQ2, COQ4, COQ5, COQ6, COQ7, COQ8A, COQ8B, COQ9, COX10,
COX11, COX14, COX15, COX16, COX18, COX20, COX4I1, COX4I2, COX5A, COX5B, COX6A1, COX6A2, COX6B1, COX6B2, COX6C, COX7A1, COX7A2, COX7A2L, COX7A2P2, COX8A, COXFA4, CPS1, CRLS1, CYC1, DLAT,
DNA2, DNM1L, EARS2, ECHS1, ELAC2, EPHX1, ETFA, ETFB, ETFDH, ETHE1, EYA1, FARS2, FASTKD2, FBXL4, FDX2, FDXR, FOXRED1, FXN, GATB, GATC, GCSH, GFM1, GFM2, GUK1, HMGCS2,
HSPD1, IBA57, ISCA1, ISCA2, ISCU, LIAS, LIG3, LIPT1, LIPT2, LRPPRC, LYRM4, LYRM7, MECR, MFF, MGME1, MICOS13, MIEF2, MIPEP, MRM2, MRPL12, MRPL3, MRPL39, MRPL44, MRPL49, MRPS14,
MRPS16, MRPS2, MRPS22, MRPS23, MRPS25, MRPS28, MRPS34, MRPS7, MSTO1, MT-CO3, MT-ND1, MT-ND3, MT-ND4, MT-ND4L, MT-ND5, MT-ND6, MT-TL1, MTFMT, MTO1, MTRFR, MUL1, NARS2, NDUFA1, NDUFA10, NDUFA11,
NDUFA12, NDUFA13, NDUFA2, NDUFA6, NDUFA8, NDUFA9, NDUFAF2, NDUFAF3, NDUFAF4, NDUFAF5, NDUFAF6, NDUFAF8, NDUFB10, NDUFB11, NDUFB3, NDUFB7, NDUFB8, NDUFB9, NDUFC2, NDUFS2, NDUFS3, NDUFS6, NDUFS7, NFS1, NFU1,
NSUN3, NUBPL, OPA1, PARL, PC, PCK2, PDHA1, PDHA2, PDHB, PDHX, PDP1, PDSS1, PDSS2, PET100, PET117, PMPCB, PNPT1, POLG2, POLRMT, PRICKLE3, PRKN, PRORP, PTCD3, PTPMT1, PUS1,
QRSL1, RDH12, RMND1, RNASEH1, RPGRIP1, RRM1, RRM2B, SARDH, SDHA, SDHAF1, SDHAF3, SDHB, SDHC, SDHD, SERAC1, SFXN4, SHMT2, SLC25A10, SLC25A12, SLC25A21, SLC25A26, SLC25A32, SOD2, SUCLA2, SUCLG1,
SURF1, TACO1, TARS2, TEFM, TFAM, TIMM13, TIMM22, TIMM29, TIMM8A, TIMM8B, TIMMDC1, TK2, TMEM126B, TMEM70, TOP3A, TP53, TRIT1, TRMT10C, TRMT5, TRMU, TSFM, TTC19, TUFM, TWNK, TXN2,
TYMP, UQCC2, UQCC3, UQCRB, UQCRC1, UQCRC2, UQCRH, UQCRQ, WFS1, YARS2
